Organism: Rattus norvegicus
Source: Gene Ontology annotations
Aspect: molecular function
Evidence codes: IBA biological aspect of ancestor; IEA electronic annotation; ISO sequence orthology

Genes annotated directly (1):
- Gfus: enables, IEA; IBA; ISO

GO term: GDP-L-fucose synthase activity
Catalysis of the reaction: GDP-L-fucose + NAD+ = GDP-4-dehydro-6-deoxy-D-mannose + NADH + H+.
Identifier: GO:0050577
Parent terms: is a oxidoreductase activity, acting on the CH-OH group of donors, NAD or NADP as acceptor
